Organism: Mus musculus
Source: miEAA, NPInter precursor

microRNAs (4):
mmu-mir-148a, mmu-mir-224, mmu-mir-148b, mmu-mir-152

microRNA set: NONMMUG030201
